Set: XRCC5
Organism: Homo sapiens
Source: Harmonizome dataset MSigDB Cancer Gene Co-expression Modules
Set type: co-expressed gene
Association: gene-gene associations by co-expression of genes across collections of microarray samples
Measurement: gene expression by microarray or RNA-seq
X-ray repair complementing defective repair in Chinese hamster cells 5 (double-strand-break rejoining). The protein encoded by this gene is the 80-kilodalton subunit of the Ku heterodimer protein which is also known as ATP-dependant DNA helicase II or DNA repair protein XRCC5. Ku is the DNA-binding component of the DNA-dependent protein kinase, and it functions together with the DNA ligase IV-XRCC4 complex in the repair of DNA double-strand break by non-homologous end joining and the completion of V(D)J recombination events. This gene functionally complements Chinese hamster xrs-6, a mutant defective in DNA double-strand break repair and in ability to undergo V(D)J recombination. A rare microsatellite polymorphism in this gene is associated with cancer in patients of varying radiosensitivity. [provided by RefSeq, Jul 2008] (NCBI Entrez Gene Database, 7520)
Link: http://www.broadinstitute.org/gsea/msigdb/cards/MORF_XRCC5

Genes (287):
NAP1L4, U2SURP, ICE1, HDDC2, DKC1, UBE2I, TYMS, BAG6, CBFB, HNRNPM, EIF3M, IARS1, PDHB, DCTD, HNRNPK, HNRNPAB, NONO, RARS1, STMN1, SYNCRIP, SNRPD2, DHX15, VDAC3, AATF, ATP5MC1,
OSR1, HNRNPA2B1, NSA2, DDX19B, SNRPE, TXLNA, ACLY, SNRPA, CPSF6, SLBP, EIF4A1, SNRNP70, COX5B, ATP5PO, DDX19A, TUFM, GRSF1, ATP5PB, H2AZ2, MTREX, CAP1, TRA2B, SRSF2, USP1, DDX49,
PABPC4, SNRPG, CALM2, PPM1G, HNRNPUL1, SMARCC1, ILF2, XRCC6, SNRPD3, TIMM17A, GPN1, NUP188, RNPS1, ADD1, HNRNPF, UBE2D2, MDH1, ZNF207, CHAF1A, RRM1, IFRD1, SNRNP200, PSMD14, MAPRE1, HADHB,
SUMO1, ANP32A, SUMO2, YWHAQ, MCTS1, TRRAP, TM9SF2, SAFB, PCMT1, PSMA5, LRPPRC, AFG3L2, ZPR1, EIF3I, CCT7, ACP1, EIF3H, GNB1, PRPF8, TARS1, GNG5, PDIA6, PHB2, TMEM123, TUBA3C,
SF3B2, TIAL1, SRP54, RNPEP, SSBP1, SREBF2, PRPF40A, PTBP1, CLPP, COPS2, PSMA4, POLR2A, CS, EPRS1, EIF4EBP2, TOMM70, HNRNPC, DIAPH1, WDR18, STK24, MAGOH, RTRAF, FUS, UQCRC2, DUT,
HAX1, DNMT1, RO60, U2AF1, NSD2, NDUFS4, PTGES3, PRPF31, ABCE1, MMADHC, CTDNEP1, BAZ1B, SRSF9, CAPRIN1, SRSF3, WDR1, RBMX, IMPDH1, PIN1, NAE1, NDUFS5, ARPC3, SSB, IFT25, SET,
RUVBL2, MCM2, BRD8, COQ9, THOP1, GNAI3, RPN1, POM121, NDUFA7, PARK7, ARIH2, RAD23A, CAMKK2, DEK, AP3D1, LSM7, TCERG1, DHX9, PSMD11, PSMA1, PTPRA, MCM6, HNRNPD, SEPTIN7, TOMM20,
SSRP1, FIBP, PRPS2, TCP1, RPIA, SDHB, JTB, NUDT1, HDAC1, PPIE, SNRPB2, ACTR2, PTDSS1, ANAPC5, LSM2, EIF2S1, SLC35E2A, SEM1, EIF1AX, H2AZ1, SRRM1, TARDBP, XPO1, BANF1, NDUFV1,
ESD, R3HDM1, API5, AHSA1, GPAA1, SRSF10, MPHOSPH9, DNAJC8, STARD7, HNRNPR, RNF44, VDAC2, KPNB1, DDX39A, LYPLA1, PRKDC, MLEC, PPP1CC, FH, TXNL4A, UPF3A, CCT3, NARS1, XRCC5, GTF2A2,
HDAC2, DNAJC9, YARS1, POMP, CDK2, LBR, PSMA3, NUCLEOLIN, CCT2, UQCRH, UBE2L3, RTCA, CDC16, SRSF1, SFPQ, SRP14, G3BP2, GANAB, PAPSS1, DOCK3, HCFC1, ATXN10, TRAPPC3, POLA2, DNAJC11,
MRPL3, EIF3D, MGRN1, FAM168B, RAN, PA2G4, NUDC, XPO7, PSMB7, IDH3B, CAPZA1, TERF1, PABPN1, RPA1, HNRNPA3, IMMT, CSK, PSMC2, DYNLL1, TCEA1, PUM2, PRPF4, NRDC, SMARCC2, MCFD2,
CTBP1, SLC25A3, BUB3, HMGB1, HADH, KHDRBS1, HNRNPU, NDUFS2, TREX2, ATP5MC3, AKR7A2, DAP3
